Gene list: proximal convoluted tubule development (GO:0072019)
Species: Danio rerio
Database: FishEnrichr library GO Biological Process GeneRIF Predicted zscore
Set type: genes predicted for the term from their co-expression with genes already linked to it

Genes (70):
- gng2 (G protein subunit gamma 2)
- efemp2a (EGF-like fibulin extracellular matrix protein 2a)
- gna12a (G protein subunit alpha 12a)
- spry4 (sprouty homolog 4 (Drosophila))
- ccdc80 (coiled-coil domain containing 80)
- cbfb (core-binding factor subunit beta)
- tcf21 (transcription factor 21)
- egf (epidermal growth factor)
- klf4 (KLF transcription factor 4)
- fhl1b (four and a half LIM domains 1b)
- il6st (interleukin 6 cytokine family signal transduce)
- jdp2b (Jun dimerization protein 2b)
- hmgcs1 (3-hydroxy-3-methylglutaryl-CoA synthase 1 (soluble))
- cav1 (caveolin 1)
- mmp2 (matrix metallopeptidase 2)
- sparc (secreted protein, acidic, cysteine-rich (osteonectin))
- quob (quattro b)
- sema3d (sema domain, immunoglobulin domain (Ig), short basic domain, secreted, (semaphorin) 3D)
- igfbp3 (insulin like growth factor binding protein 3)
- pkd2 (polycystic kidney disease 2)
- ihhb (Indian hedgehog signaling molecule b)
- krt8 (keratin 8)
- calcrla (calcitonin receptor like receptor a)
- gdnfa (glial cell derived neurotrophic factor a)
- bmp3 (bone morphogenetic protein 3)
- ntn5 (netrin 5)
- rasl11b (RAS-like, family 11, member B)
- twist3 (twist3)
- entpd5a (ectonucleoside triphosphate diphosphohydrolase 5a)
- xbp1 (X-box binding protein 1)
- mul2 (mitochondrial E3 ubiquitin protein ligase 2)
- pdgfrb (platelet-derived growth factor receptor, beta polypeptide)
- foxc1b (forkhead box C1b)
- itgb1a (integrin subunit beta 1a)
- vegfaa (vascular endothelial growth factor Aa)
- fosab (Fos proto-oncogene, AP-1 transcription factor subunit b)
- asic1a (acid sensing ion channel subunit 1a)
- enpp2 (ectonucleotide pyrophosphatase/phosphodiesterase 2)
- ctdsp2 (CTD small phosphatase 2)
- fn1b (fibronectin 1b)
- notum2 (notum pectinacetylesterase 2)
- creb3l2 (cAMP responsive element binding protein 3 like 2)
- hmox1a (heme oxygenase 1a)
- crispld2 (cysteine rich secretory protein LCCL domain containing 2)
- mmp14a (matrix metallopeptidase 14a (membrane-inserted))
- fosl2 (FOS like 2, AP-1 transcription factor subunit)
- il4r.1 (interleukin 4 receptor, tandem duplicate 1)
- ltbp3 (latent transforming growth factor beta binding protein 3)
- mmp14b (matrix metallopeptidase 14b (membrane-inserted))
- shha (sonic hedgehog signaling molecule a)
- stat6 (signal transducer and activator of transcription 6, interleukin-4 induced)
- dlx3b (distal-less homeobox 3b)
- tnfrsf1a (tumor necrosis factor receptor superfamily, member 1a)
- ptges (prostaglandin E synthase)
- tgfb1a (transforming growth factor, beta 1a)
- scube1 (signal peptide, CUB domain, EGF-like 1)
- shhb (sonic hedgehog signaling molecule b)
- egr1 (early growth response 1)
- crabp2a (cellular retinoic acid binding protein 2, a)
- egfra (epidermal growth factor receptor a (erythroblastic leukemia viral (v-erb-b) oncogene homolog, avian))
- ctsk (cathepsin K)
- aqp3a (aquaporin 3a)
- upk3b (uroplakin 3b)
- tp63 (tumor protein p63)
- casp8 (caspase 8, apoptosis-related cysteine peptidase)
- p4ha2 (procollagen-proline, 2-oxoglutarate 4-dioxygenase (proline 4-hydroxylase), alpha polypeptide 2)
- bag3 (BAG cochaperone 3)
- cxcl18b (chemokine (C-X-C motif) ligand 18b)
- col1a1b (collagen, type I, alpha 1b)
- rap1b (RAP1B, member of RAS oncogene family)
